intermediate filament cytoskeleton (GO:0045111)
Caenorhabditis elegans, WormEnrichr library Coexpression Predicted GO Cellular Component 2018

Set type: genes predicted for the term from their co-expression with genes already linked to it

Genes (139):
- acox-1.6 (Acyl-coenzyme A oxidase)
- act-5 (Actin)
- aldo-1 (Fructose-bisphosphate aldolase 1)
- alp-1 (LIM zinc-binding domain-containing protein;PDZ and LIM domain protein Zasp)
- apa-2 (AP-2 complex subunit alpha)
- asb-2 (ATP synthase F(0) complex subunit B2, mitochondrial)
- atn-1 (Alpha-actinin, sarcomeric)
- bam-2 (Neurexin-related protein bam-2)
- bar-1 (Beta-catenin/armadillo-related protein 1)
- bcat-1 (Branched-chain-amino-acid aminotransferase, cytosolic)
- bcf-1 (bacterial colonization factor)
- best-14 (Bestrophin homolog 14)
- blmp-1 (B lymphocyte-induced maturation protein 1 homolog)
- C18B2.5 (G domain-containing protein)
- camt-1 (Calmodulin-binding transcription activator homolog 1)
- ccch-1 (C3H1-type domain-containing protein)
- ceh-18 (Homeobox protein ceh-18;POU domain protein)
- clh-1 (CBS domain-containing protein)
- cpz-2 (cathepsin X)
- csq-1 (Calsequestrin)
- ctsa-2 (Carboxypeptidase)
- ctsa-3.1 (Serine carboxypeptidase ctsa-3.1)
- D2092.4 (Thioredoxin domain-containing protein)
- daf-12 (Nuclear hormone receptor HR3;Nuclear hormone receptor family member daf-12)
- dapk-1 (Death-associated protein kinase dapk-1;non-specific serine/threonine protein kinase)
- deb-1 (Vinculin)
- dre-1 (F-box domain-containing protein;F-box protein dre-1)
- dyc-1 (Dystrophin-like protein 1)
- egl-15 (Myoblast growth factor receptor egl-15;receptor protein-tyrosine kinase)
- egl-44 (TEA domain-containing protein;Transcription enhancer factor-like protein egl-44)
- elo-3 (Putative fatty acid elongase 3)
- exc-15 (NADP-dependent oxidoreductase domain-containing protein)
- exc-5 (DH domain-containing protein)
- exc-7 (RRM domain-containing protein)
- F35H10.10 (G-protein coupled receptors family 3 profile domain-containing protein)
- F54D1.6 (uncharacterized protein)
- F56F10.1 (Putative serine protease F56F10.1)
- fard-1 (Fatty acyl-CoA reductase)
- feh-1 (Amyloid beta A4 precursor protein-binding family B member 2-like;Protein Fe65 homolog)
- fozi-1 (Formin-homology and zinc finger domains protein 1)
- frm-1 (Moesin/ezrin/radixin homolog 1)
- fshr-1 (G-protein coupled receptors family 1 profile domain-containing protein)
- gas-1 (putative NADH dehydrogenase)
- gbf-1 (Golgi-specific brefeldin A-resistance guanine nucleotide exchange factor 1 homolog)
- gcy-12 (Receptor-type guanylate cyclase gcy-12)
- got-1.2 (Aspartate aminotransferase, cytoplasmic)
- grh-1 (GRHL1/CP2 C-terminal domain-containing protein;Grainyhead-like protein 1 homolog;Grh/CP2 DB domain-containing protein)
- H03A11.2 (NLPC_P60 domain-containing protein)
- haf-4 (ABC-type antigen peptide transporter)
- haf-9 (ABC-type antigen peptide transporter)
- hda-4 (Histone deacetylase 4)
- hif-1 (Hypoxia-inducible factor 1;PAS domain-containing protein)
- hlb-1 (Liprin-beta homolog)
- hmit-1.3 (Proton myo-inositol cotransporter hmit-1.3)
- ifa-1 (Intermediate filament protein A;Intermediate filament protein ifa-1)
- ifb-2 (Intermediate filament protein ifb-2)
- itr-1 (Inositol 1,4,5-trisphosphate receptor itr-1)
- K02G10.5 (Solute carrier organic anion transporter family member)
- kgb-1 (GLH-binding kinase 1)
- kin-2 (cAMP-dependent protein kinase regulatory subunit)
- kin-29 (Serine/threonine-protein kinase kin-29)
- kin-36 (Protein kinase domain-containing protein)
- klf-1 (Kruppel-like factor 1)
- klp-3 (Kinesin-like protein;Kinesin-like protein klp-3)
- klp-4 (Kinesin motor domain-containing protein)
- lat-2 (Latrophilin-like protein LAT-2)
- lec-1 (32 kDa beta-galactoside-binding lectin;Galectin)
- lec-5 (Galectin)
- lev-10 (CUB domain-containing protein)
- lev-11 (Levamisole resistant protein 11;Tropomyosin;Tropomyosin isoforms a/b/d/f;Tropomyosin isoforms c/e)
- lfi-1 (Rootletin-like coiled-coil domain-containing protein)
- lim-9 (LIM domain protein;LIM zinc-binding domain-containing protein;Protein espinas)
- lin-14 (Protein lin-14)
- lin-18 (Inactive tyrosine-protein kinase RYK)
- lrp-1 (Low-density lipoprotein receptor-related protein)
- mans-2 (Mannosyl-oligosaccharide 1,2-alpha-mannosidase mans-2)
- maph-1.1 (Microtubule-associated protein homolog maph-1.1)
- mbl-1 (Muscleblind-like protein)
- mca-2 (Calcium-transporting ATPase)
- mca-3 (Calcium-transporting ATPase)
- mpz-1 (PDZ domain-containing protein)
- mrp-1 (ABC-type glutathione-S-conjugate transporter)
- mup-4 (Transmembrane matrix receptor MUP-4)
- mxl-3 (Protein mxl-3)
- myo-1 (Myosin-1)
- myo-3 (Myosin-3)
- myrf-1 (Myelin regulatory factor homolog 1, N-terminal)
- ncr-1 (NPC intracellular cholesterol transporter 1 homolog 1)
- nep-17 (Peptidase_M13_N domain-containing protein)
- nep-22 (Neprilysin)
- nhr-3 (Nuclear hormone receptor family member nhr-3)
- nhr-85 (Nuclear hormone receptor family member nhr-85)
- nlg-1 (Carboxylesterase type B domain-containing protein;Neuroligin-1)
- pan-1 (P-granule-associated novel protein 1)
- pcp-2 (Peptidase S28)
- pcp-3 (Peptidase S28)
- pho-1 (Intestinal acid phosphatase)
- prdh-1 (Proline dehydrogenase 1, mitochondrial)
- ptc-3 (Protein patched homolog 3)
- ptp-1 (Tyrosine-protein phosphatase 1)
- R07E3.1 (Papain family cysteine protease;Pept_C1 domain-containing protein)
- rig-6 (Contactin rig-6)
- rpm-1 (E3 ubiquitin-protein ligase rpm-1)
- saeg-1 (Suppressor of activated egl-4 protein 1)
- sdha-1 (Succinate dehydrogenase)
- sma-10 (Leucine-rich repeats and immunoglobulin-like domains protein sma-10)
- sma-5 (Mitogen-activated protein kinase sma-5;Protein kinase domain-containing protein)
- sma-9 (Transcription factor sma-9)
- smp-2 (Sema domain-containing protein)
- T10H10.2 (Sulfhydryl oxidase)
- tag-343 (RNA polymerase II-associated factor 1 homolog)
- tax-6 (Serine/threonine-protein phosphatase 2B catalytic subunit)
- tmc-1 (Transmembrane channel-like protein 1)
- trak-1 (HAP1 N-terminal domain-containing protein)
- twk-8 (Potassium channel domain-containing protein)
- unc-116 (Kinesin heavy chain)
- unc-15 (Paramyosin)
- unc-22 (Twitchin;non-specific serine/threonine protein kinase)
- unc-49 (Gamma-aminobutyric acid receptor subunit beta;Neur_chan_memb domain-containing protein;Neurotransmitter-gated ion-channel ligand-binding domain-containing protein;Neurotransmitter-gated ion-channel transmembrane domain-containing protein;uncharacterized protein)
- unc-54 (Myosin-4)
- unc-68 (Ryanodine receptor)
- unc-73 (CRAL-TRIO domain-containing protein;DH domain-containing protein;Rho guanine nucleotide exchange factor 26;Triple functional domain protein)
- unc-82 (Protein kinase domain-containing protein)
- vab-10 (Calponin-homology (CH) domain-containing protein;GAR domain-containing protein;Microtubule-actin cross-linking factor 1;Nesprin-1;Spectrin beta chain)
- vab-19 (ANK_REP_REGION domain-containing protein)
- vha-11 (V-type proton ATPase subunit C)
- vha-12 (V-type proton ATPase subunit B 1)
- vha-16 (V-type proton ATPase subunit)
- vha-5 (V-type proton ATPase 116 kDa subunit a 2)
- vha-6 (V-type proton ATPase 116 kDa subunit a 3)
- vhp-1 (Tyrosine-protein phosphatase vhp-1;protein-tyrosine-phosphatase)
- Y16B4A.2 (Carboxypeptidase)
- Y32F6B.1 (Solute carrier organic anion transporter family member)
- Y38F2AR.12 (5-oxoprolinase;Hydantoinase B/oxoprolinase domain-containing protein)
- Y43E12A.2 (3CxxC-type domain-containing protein)
- Y70G10A.3 (Solute carrier organic anion transporter family member)
- ZC190.4 (SAM domain-containing protein)
- zfh-2 (Zinc Finger and Homeobox;Zinc finger homeobox protein 4;Zinc finger protein)
- zyx-1 (Zyxin)
